interleukin-16 binding (GO:0042011)
Mus musculus, miEAA, GO Annotations indirect mature

microRNAs (7):
mmu-miR-466l-5p, mmu-miR-3081-3p, mmu-miR-466k, mmu-miR-2139, mmu-miR-466i-5p, mmu-miR-199a-5p, mmu-miR-466d-5p
